Organism: Arabidopsis thaliana
Source: Gene Ontology annotations
Aspect: biological process
Evidence codes: IBA biological aspect of ancestor; IEA electronic annotation; IGI genetic interaction; IMP mutant phenotype

Genes annotated directly (8):
- AT3G59940 (Galactose oxidase/kelch repeat superfamily protein): acts upstream of or within, IGI with AT1G15670, AT1G80440 PMID:23720308 | involved in, IEA; IBA
- AT4G02450 (HSP20-like chaperones superfamily protein): acts upstream of or within, IGI with AT3G03773 PMID:26163704
- AT1G15670 (Galactose oxidase/kelch repeat superfamily protein): acts upstream of or within, IGI with AT1G80440, AT3G59940 PMID:23720308 | involved in, IEA; IBA
- AT3G03773 (HSP20-like chaperones superfamily protein): acts upstream of or within, IGI with AT4G02450 PMID:26163704
- UGT85A1 (UDP-Glycosyltransferase superfamily protein): acts upstream of or within, IMP PMID:23187681
- AT1G80440 (Galactose oxidase/kelch repeat superfamily protein): acts upstream of or within, IGI with AT1G15670, AT3G59940 PMID:23720308 | involved in, IEA; IBA
- AT2G44130 (Galactose oxidase/kelch repeat superfamily protein): involved in, IEA; IBA
- PUP14 (purine permease 14): acts upstream of or within, IMP PMID:27701112

GO term: negative regulation of cytokinin-activated signaling pathway
Any process that stops, prevents, or reduces the frequency, rate or extent of cytokinin signaling.
Identifier: GO:0080037
Synonyms: negative regulation of cytokinin mediated signalling
Parent terms: is a negative regulation of signal transduction; is a regulation of cytokinin-activated signaling pathway
Regulates: negatively regulates cytokinin-activated signaling pathway
